PIK-75
Homo sapiens, DGIdb

Targets (5):
- PIK3CB (phosphatidylinositol-4,5-bisphosphate 3-kinase catalytic subunit beta): inhibitor; GuideToPharmacology
- PIK3CG (phosphatidylinositol-4,5-bisphosphate 3-kinase catalytic subunit gamma): inhibitor; GuideToPharmacology
- PIK3CA (phosphatidylinositol-4,5-bisphosphate 3-kinase catalytic subunit alpha): inhibitor; GuideToPharmacology
- PIK3CD (phosphatidylinositol-4,5-bisphosphate 3-kinase catalytic subunit delta): inhibitor; GuideToPharmacology
- PRKDC (protein kinase, DNA-activated, catalytic subunit): inhibitor; GuideToPharmacology
